Organism: Xenopus laevis
Source: Xenbase phenotype annotations

Genes whose perturbation gives this phenotype (2):
- adprhl1.S (ADP-ribosylhydrolase like 1 S homeolog): morpholino injection PMID:32726316; CRISPR PMID:32726316
- adprhl1.L (ADP-ribosylhydrolase like 1 L homeolog): morpholino injection PMID:32726316; CRISPR PMID:32726316

Phenotype: abnormal actin cytoskeleton morphology
Any unspecified morphological anomaly of the actin cytoskeleton, such as, for example, abnormal shape or colour.
Identifier: XPO:0141277
Synonyms: abnormal morphology of actin cytoskeleton
